Organism: Homo sapiens
Source: Harmonizome dataset GeneRIF Biological Term Annotations
Set type: biological term
Association: gene-biological term associations from literature-supported statements describing functions of genes
Measurement: association by literature curation

Genes (31):
- TFF2 (trefoil factor 2)
- BDNF (brain derived neurotrophic factor)
- APOA1 (apolipoprotein A1)
- NPPB (natriuretic peptide B)
- CLOCK (clock circadian regulator)
- PER3 (period circadian regulator 3)
- GNB3 (G protein subunit beta 3)
- APOB (apolipoprotein B)
- RPE65 (retinoid isomerohydrolase RPE65)
- INS (insulin)
- SERPINA12 (serpin family A member 12)
- PPY (pancreatic polypeptide)
- SLC6A4 (solute carrier family 6 member 4)
- PER1 (period circadian regulator 1)
- RORA (RAR related orphan receptor A)
- HCRT (hypocretin neuropeptide precursor)
- ADIPOQ (adiponectin, C1Q and collagen domain containing)
- SERPINE1 (serpin family E member 1)
- CYP7A1 (cytochrome P450 family 7 subfamily A member 1)
- BMAL2 (basic helix-loop-helix ARNT like 2)
- PER2 (period circadian regulator 2)
- DICER1 (dicer 1, ribonuclease III)
- FGF23 (fibroblast growth factor 23)
- LEP (leptin)
- SFTPD (surfactant protein D)
- VCAM1 (vascular cell adhesion molecule 1)
- GNRH1 (gonadotropin releasing hormone 1)
- CCK (cholecystokinin)
- GHRL (ghrelin and obestatin prepropeptide)
- CYP8B1 (cytochrome P450 family 8 subfamily B member 1)
- CRHR1 (corticotropin releasing hormone receptor 1)

Gene set: diurnal
